Organism: Arabidopsis thaliana
Source: Gene Ontology annotations
Aspect: cellular component
Evidence codes: IBA biological aspect of ancestor; IEA electronic annotation

Genes annotated directly (1):
- AT4G03120 (C2H2 and C2HC zinc fingers superfamily protein): part of, IEA

Genes annotated directly: part of, IBA (9):
- AT1G20580 (Small nuclear ribonucleoprotein family protein)
- AT1G60900 (U2 snRNP auxilliary factor, large subunit, splicing factor)
- AT2G33435 (RNA-binding (RRM/RBD/RNP motifs) family protein)
- AT3G07590 (Small nuclear ribonucleoprotein family protein)
- AT4G02840 (Small nuclear ribonucleoprotein family protein)
- ATU2AF65A (U2 snRNP auxilliary factor, large subunit, splicing factor)
- PRP39 (Tetratricopeptide repeat (TPR)-like superfamily protein)
- PRP39-2 (Tetratricopeptide repeat (TPR)-like superfamily protein)
- SmD3 (snRNP core protein SMD3)

GO term: commitment complex
A spliceosomal complex that is formed by association of the U1 snRNP with the 5' splice site of an unspliced intron in an RNA transcript.
Identifier: GO:0000243
Parent terms: is a U2-type spliceosomal complex
